Organism: Homo sapiens
Source: Harmonizome dataset GO Biological Process Annotations 2025
Set type: biological process
Association: gene-biological process associations from curated gene annotations
Measurement: association by literature curation

Genes (61):
TTK, TWSG1, GDF5, FAM89B, BMP2, ACVRL1, TGFBR1, BMP5, KIAA0319, DAB2, AMH, TGFBR2, GDF7, DKK1, BMPR1A, EMILIN1, LDLRAD4, GDF2, SMAD6, PSG9, BMP10, XBP1, CCN3, ATOH8, C1D,
SMAD3, CILP, JAK2, GDF15, PDZD2, HFE, GREM1, SKI, ACVR1, GDF11, BMPR2, SMAD4, ENG, EID2, SH2B1, GDF6, PMEPA1, CRKL, NOG, TGFB3, BMP7, TGFB2, NODAL, VEPH1, NUP93,
BMP6, BMP4, CSNK2B, SMAD7, TGFBR3, ACVR2A, BMPER, PPARG, OVOL2, TGFB1, INHBA

Gene list: regulation of SMAD protein signal transduction
Link: http://amigo.geneontology.org/amigo/term/GO:0060390
